# ATF2

Organism: Homo sapiens
Source: miEAA, NPInter mature

microRNAs (16):
hsa-miR-106a-3p hsa-miR-138-2-3p hsa-miR-144-3p hsa-miR-186-3p hsa-miR-217-5p hsa-miR-25-3p hsa-miR-302a-3p hsa-miR-302b-3p hsa-miR-302d-3p hsa-miR-3064-3p hsa-miR-367-3p hsa-miR-433-3p hsa-miR-520f-3p hsa-miR-582-3p hsa-miR-92a-1-5p hsa-miR-92b-3p
